maturity-onset diabetes of the young type 11
Homo sapiens, Alliance of Genome Resources disease annotations

A maturity-onset diabetes of the young that has material basis in heterozygous mutation in the BLK gene on chromosome 8p23-p22.

Identifier: DOID:0111109
Synonyms: BLK-related condition; MODY11
Parent terms: is a maturity-onset diabetes of the young
Evidence codes: IAGP association of genotype and phenotype

Associated genes (1):
- BLK (BLK proto-oncogene, Src family tyrosine kinase): implicated, IAGP
